Organism: Homo sapiens
Source: GeneSigDB
Tissue: Brain
Study organism: Human
Platform: Custom cDNA Array
Source paper: PMID 16424041, SuppTable21

Genes (267):
ABCA1 AC015971.2 ACSL3 ACSL4 ACTN1 ACTR2 ACVR1 ADAM9 ADGRB3 ADSS2 AGL AHCY AHCYL1 AL139099.1 AMD1 ANXA1 AP2A2 AP3S1 ARFGEF2 ARHGAP35 ARHGDIA ARL1 ARPC4 ATP5F1B ATP5MC3
ATP5PB ATRX BAG2 BCKDK BET1 BLOC1S6 BPHL CACYBP CAPN1 CAPNS1 CBX6 CCN2 CCNA2 CCNC CCNG2 CD151 CD2AP CDK1 CDK2AP1 CDKN1B CELF3 CEP43 CGGBP1 CHDH CLIP1
CLK1 CLPTM1 CMAS CNIH1 COX7C CPNE3 CREBL2 CRIPT CRYZ CSNK1G2 CUL7 CYC1 DEK DNAJC25 DPM1 DPM2 DPYD EEF2 EIF3M EIF4G1 EIF4G3 ELF1 ELK3 ENG ENO1
ESF1 EVI2B FAH FAM3C FAM89B FBXO9 FGF13 FIBP FKBP4 FZD7 GADD45G GALNT7 GBE1 GCSH GGH GHITM GMFB GNAI3 GOLGA4 GRB14 H3-3A HAT1 HGS HMGA1 HMGB2
HMGCS2 HMGN1 HNRNPA2B1 HNRNPDL HNRNPH2 HPRT1 HSD17B2 IL13RA2 IMPDH1 ITGA3 ITGAE ITGB1BP1 ITGB8 JAG1 KIF11 KIF5C KLF4 LAMP2 LAMTOR3 LEPROT LFNG LTBP1 LUM MAP2K4 MAP3K8
MAP4K3 MARCKS MCM5 MCM7 MEIS2 MRPS30 MSH2 MTREX MTRR MYBL2 NDUFA1 NEFM NEK1 NEO1 NFAT5 NFE2L3 NFYB NPTX2 NR2F2 NUBP2 OPN3 OTUD4 PA2G4 PABPN1 PCNA
PDCD10 PDIA4 PDLIM5 PFN2 PIGK PLK1 PLOD2 PLPP2 PLS3 PMAIP1 PMS1 PPAT PPIL4 PPP1CA PRDX3 PRKAR1A PRKAR2B PRNP PRPF3 PSIP1 PSMA3 PSMD10 PTGER2 PTPN12 PTS
RAB1A RAB23 RAB2A RABAC1 RABGGTB RAD23B RASL10A RASSF7 RCN2 RECK RECQL REEP3 RFC3 RHOC RND3 RNF14 RNF34 RNF6 RNGTT RP11-392O18.1 RP4-604K5.1 RPIA RPL23 RPL3 RPS13
RPS21 RPS23 RRM2B SAP30 SDC4 SDCBP SEC61G SEMA3B SH3BGRL SHOC2 SLC7A6 SMAD4 SMPDL3A SMS SNRPB2 SNRPE SNRPF SNX18 SNX4 SOX30 SRP19 SRSF10 SSB STAG1 STAT1
STK4 SUB1 SUCO SUPT5H TAB2 TAF5 TAGLN2 TANK TAX1BP1 TBC1D31 TCEA1 TH TK1 TKT TLE5 TMA16 TMBIM6 TMED2 TMEFF1 TMSB4X TNKS2 TOP2A TOP2B TRA2B TRAP1
TRIM28 TRIP6 UBAP2L UBE2B UBL3 UGP2 USP16 USP6 UTP14A VBP1 VDAC1 VDAC2 VPS51 VRK1 WBP1 WDR44 ZNF189

Signature: Brain_Lu06_285genes
Supplemental Table 2.  List of known genes commonly affected by radiation in each of the brain tumor cell lines as detected by microarray analysis of polysome-bound RNA.  Each cell line was irradiated with 7 Gy and collected for polysome microarray analyses 6h later.
